Phenotype: Parasomnia
Species: Homo sapiens
Database: Human Phenotype Ontology gene annotations
Description: A clinically observable or self-reported abnormal behavior, experience, or physiological event that occurs in association with sleep, specific sleep stages, or sleep-wake transitions.
Identifier: HP:0025234
Synonyms: Event that disrupts sleep
Parent terms: is a Sleep disturbance
Child terms with annotated genes: Arousal parasomnia (4); NREM parasomnia (19); Sleep-wake transition abnormality (10); REM parasomnia (13); Abnormal movement during sleep (84)

Genes with this phenotype in their diseases (1):
- TFAP2B (transcription factor AP-2 beta): Char syndrome (OMIM:169100)

Further genes annotated to more specific terms (90):
- ADNP (activity dependent neuroprotector homeobox)
- AFF3 (ALF transcription elongation factor 3)
- AHDC1 (AT-hook DNA binding motif containing 1)
- AIP (AHR interacting HSP90 co-chaperone)
- ANK3 (ankyrin 3)
- ATG7 (autophagy related 7)
- ATXN7 (ataxin 7)
- CABP4 (calcium binding protein 4)
- CACNA1B (calcium voltage-gated channel subunit alpha1 B)
- CACNA2D1 (calcium voltage-gated channel auxiliary subunit alpha2delta 1)
- CAMK2B (calcium/calmodulin dependent protein kinase II beta)
- CDKL5 (cyclin dependent kinase like 5)
- CERT1 (ceramide transporter 1)
- CHRNA2 (cholinergic receptor nicotinic alpha 2 subunit)
- CHRNA4 (cholinergic receptor nicotinic alpha 4 subunit)
- CHRNB2 (cholinergic receptor nicotinic beta 2 subunit)
- CNBP (CCHC-type zinc finger nucleic acid binding protein)
- CRELD1 (CRELD disulfide isomerase 1)
- CRH (corticotropin releasing hormone)
- CTSH (cathepsin H)
- DEPDC5 (DEP domain containing 5, GATOR1 subcomplex subunit)
- DHX30 (DExH-box helicase 30)
- DNAJC6 (DnaJ heat shock protein family (Hsp40) member C6)
- DNMT1 (DNA methyltransferase 1)
- EEF1A2 (eukaryotic translation elongation factor 1 alpha 2)
- EPG5 (ectopic P-granules 5 autophagy tethering factor)
- FOXG1 (forkhead box G1)
- FTL (ferritin light chain)
- FXN (frataxin)
- GABBR2 (gamma-aminobutyric acid type B receptor subunit 2)
- GNB2 (G protein subunit beta 2)
- GPR101 (G protein-coupled receptor 101)
- GRIN1 (glutamate ionotropic receptor NMDA type subunit 1)
- H4C5 (H4 clustered histone 5)
- HCRT (hypocretin neuropeptide precursor)
- HLA-DQB1 (major histocompatibility complex, class II, DQ beta 1)
- HLA-DRB1 (major histocompatibility complex, class II, DR beta 1)
- HNRNPK (heterogeneous nuclear ribonucleoprotein K)
- HTRA2 (HtrA serine peptidase 2)
- HTT (huntingtin)
- ITPR1 (inositol 1,4,5-trisphosphate receptor type 1)
- KCNT1 (potassium sodium-activated channel subfamily T member 1)
- KDM6B (lysine demethylase 6B)
- KIF15 (kinesin family member 15)
- LGI1 (leucine rich glioma inactivated 1)
- LRRK2 (leucine rich repeat kinase 2)
- MBD5 (methyl-CpG binding domain protein 5)
- MECP2 (methyl-CpG binding protein 2)
- MFN2 (mitofusin 2)
- MOG (myelin oligodendrocyte glycoprotein)
- MSL2 (MSL complex subunit 2)
- MTFMT (mitochondrial methionyl-tRNA formyltransferase)
- MYT1L (myelin transcription factor 1 like)
- NEFL (neurofilament light chain)
- NEXMIF (neurite extension and migration factor)
- NTNG2 (netrin G2)
- P2RY11 (purinergic receptor P2Y11)
- PARK7 (Parkinsonism associated deglycase)
- PDE2A (phosphodiesterase 2A)
- PGAP3 (post-GPI attachment to proteins phospholipase 3)
- PINK1 (PTEN induced kinase 1)
- PODXL (podocalyxin like)
- PRKN (parkin RBR E3 ubiquitin protein ligase)
- PTPA (protein phosphatase 2 phosphatase activator)
- PTRHD1 (peptidyl-tRNA hydrolase domain containing 1)
- PUS7 (pseudouridine synthase 7)
- RAB32 (RAB32, member RAS oncogene family)
- RAB3A (RAB3A, member RAS oncogene family)
- RHOBTB2 (Rho related BTB domain containing 2)
- RNU2-2 (RNA, U2 small nuclear 2)
- SHANK3 (SH3 and multiple ankyrin repeat domains 3)
- SLC25A13 (solute carrier family 25 member 13)
- SMO (smoothened, frizzled class receptor)
- SNCA (synuclein alpha)
- SPOUT1 (SPOUT domain containing methyltransferase 1)
- SPTAN1 (spectrin alpha, non-erythrocytic 1)
- SPTBN1 (spectrin beta, non-erythrocytic 1)
- SYNJ1 (synaptojanin 1)
- TM2D3 (TM2 domain containing 3)
- TNFSF4 (TNF superfamily member 4)
- TRANK1 (tetratricopeptide repeat and ankyrin repeat containing 1)
- TRAPPC9 (trafficking protein particle complex subunit 9)
- UCHL1 (ubiquitin C-terminal hydrolase L1)
- VPS13A (vacuolar protein sorting 13 homolog A)
- VPS13C (vacuolar protein sorting 13 homolog C)
- WDR83OS (WD repeat domain 83 opposite strand)
- ZBTB18 (zinc finger and BTB domain containing 18)
- ZEB2 (zinc finger E-box binding homeobox 2)
- ZFX (zinc finger protein X-linked)
- ZNF365 (zinc finger protein 365)
